Organism: Homo sapiens
Source: Gene Ontology annotations
Aspect: molecular function
Evidence codes: IBA biological aspect of ancestor; IDA direct assay; IEA electronic annotation; IPI physical interaction; ISS sequence or structural similarity; TAS traceable author statement

Genes annotated directly (28):
- AGR2 (anterior gradient 2, protein disulphide isomerase family member): enables, IPI with EGFR PMID:25666625
- AREG (amphiregulin): enables, IBA; IEA
- ARF4 (ARF GTPase 4): enables, IDA PMID:12446727
- ATXN2 (ataxin 2): enables, IPI with EGFR PMID:18602463
- BTC (betacellulin): enables, IBA; IEA
- CBLC (Cbl proto-oncogene C): enables, IDA PMID:10362357
- CCDC88A (coiled-coil and HOOK domain protein 88A): enables, IPI with EGFR PMID:20462955; IPI with EGFR PMID:25187647
- CNOT9 (CCR4-NOT transcription complex subunit 9): enables, IPI with EGFR PMID:20878056
- EFEMP1 (EGF-like fibulin extracellular matrix protein 1): enables, IDA PMID:19804359
- EGF: enables, TAS PMID:15611079; TAS PMID:9712850; IEA
- EPGN (epithelial mitogen): enables, IPI with EGFR (part of epidermal growth factor receptor signaling pathway; part of positive regulation of cell population proliferation) PMID:15611079; IBA
- ERBB4 (erb-b2 receptor tyrosine kinase 4): enables, IPI with EGFR PMID:8617750; IBA
- EREG (epiregulin): enables, TAS PMID:10681561; ISS; IBA; IEA
- FER (FER tyrosine kinase): enables, IDA PMID:21518868
- GRAP (GRB2 related adaptor protein): enables, IBA
- GRB2: enables, IPI with EGFR PMID:12577067; IBA
- HBEGF: enables, TAS PMID:10749879; IBA; IEA
- HIP1 (huntingtin interacting protein 1): enables, TAS PMID:20074057
- LINGO1 (leucine rich repeat and Ig domain containing 1): enables, IBA
- PLSCR1 (phospholipid scramblase 1): enables, IPI with EGFR PMID:12009895
- SACK1B (scaffolding CK1 anchoring protein B): enables, IPI with EGFR PMID:23912460
- SHC1 (SHC adaptor protein 1): enables, ISS
- SLA (Src like adaptor): enables, IBA
- SNX1 (sorting nexin 1): enables, IDA PMID:9819414; IEA
- SNX2 (sorting nexin 2): enables, IDA PMID:9819414; IEA
- SNX4 (sorting nexin 4): enables, IDA PMID:9819414
- TGFA: enables, IDA PMID:11278323; IDA PMID:6315706; IBA
- TNK2 (tyrosine kinase non receptor 2): enables, IDA PMID:20086093

Genes annotated directly: enables, IEA (7):
MS4A1, RNF126, SOS1, ITGA5, VAV3, VAV2, SOCS5

GO term: epidermal growth factor receptor binding
Binding to an epidermal growth factor receptor.
Identifier: GO:0005154
Synonyms: EGF receptor binding; EGFR binding; TGF-alpha receptor binding; TGFalpha receptor binding; transforming growth factor alpha receptor binding
Parent terms: is a growth factor receptor binding
